# GO0060174 limb bud formation

Organism: Homo sapiens
Source: miEAA, miRWalk GO mature

microRNAs (36):
hsa-miR-106a-5p, hsa-miR-30b-5p, hsa-miR-335-5p, hsa-miR-206, hsa-miR-128-3p, hsa-miR-186-5p, hsa-miR-342-3p, hsa-miR-125b-5p, hsa-miR-192-5p, hsa-miR-340-5p, hsa-miR-17-5p, hsa-miR-145-5p, hsa-miR-215-5p, hsa-miR-98-5p, hsa-miR-1301-3p, hsa-miR-148b-3p, hsa-miR-199a-5p, hsa-miR-124-3p, hsa-miR-138-5p, hsa-miR-101-3p, hsa-miR-29b-3p, hsa-miR-19b-1-5p, hsa-miR-23b-3p, hsa-miR-374b-5p, hsa-miR-129-5p,
hsa-miR-1-3p, hsa-miR-29a-3p, hsa-miR-129-2-3p, hsa-miR-191-5p, hsa-miR-26b-5p, hsa-let-7b-5p, hsa-miR-375-3p, hsa-miR-204-5p, hsa-miR-151a-5p, hsa-miR-339-5p, hsa-miR-30c-5p
